Transcription factor: TCF24 (transcription factor 24)
Species: Homo sapiens
Database: ChEA3 tissue library, breast
Content: genes co-expressed with the factor in samples of this tissue

Co-expressed genes (300):
RBBP5, PCDHB11, FBXO16, UBA52P6, OR10Z1, OR10V3P, CAPN7, PLPP6, TRUB2, RPL23AP15, RP11-259F16.3, PRDX2P4, RPS12P28, IGLVV-58, AC006386.1, AC012005.1, GUSBP2, AC020550.7, RPS15AP18, RP11-326C3.4, VPS54, OR5D2P, RP11-157K17.5, RP11-484D4.3, GPR155,
NDUFA5P7, TAS2R40, ZNF736P1Y, CEP57L1P1, LYPLA1P3, XXBAC-BPG181M17.5, NPM1P33, NIFKP6, RP11-490K7.4, RP11-325E14.2, PIGUP1, IGHVII-44-3, AC002486.2, BIRC8, TXK, GPR150, AC000077.2, RPL21P123, AC141586.5, AC002543.2, HSPA13, RPS16P8, SLC35D2, MTCO1P30, SEMG2,
BCAS2, BORCS6, RPL23AP61, MDGA2, TRAV36DV7, MTCO1P48, RP11-405A12.1, RP3-405J10.5, STPG2, RPS26P13, NPM1P45, SEPTIN12, AC068522.4, AP4B1, AC010980.2, GRIK5, KLHL28, IRF4, MTCO3P1, PTGR2, ZNF75D, VAMP1, WI2-89927D4.1, RPL3L, RP11-428G5.7,
NPM1P31, FCRL6, TAPBPL, RPL5P22, NPM1P46, ING5, RP11-65J3.6, DNAJC28, CCDC141, RPS26P8, PDILT, OR5BN2P, RP11-104C4.6, SUCLG2P4, SNAPC5, RP11-462D18.2, RBBP6, RP11-106D4.3, IQCB2P, NPM1P18, RP11-232L2.1, RPL18AP15, TUBD1, LCK, ACTRT3,
VN2R3P, RP11-779O18.2, ZNF224, RP11-286H14.4, NPM1P48, TERF2, HENMT1, XPO6, RPS14P8, SCHIP1, ANKRD34A, STXBP2, HEATR6, HSFY2, NPM1P12, RP11-9J18.1, RPL23P10, RPS4XP20, NPM1P35, RPS6KB1, APPBP2, RAD51C, KBTBD8, CALM1P2, ANKRD42,
RP11-696N14.3, ASB4, ENTPD1, FITM1, CEP76, ZNF208, INTS2, CEP15, PPM1D, RP1-199J3.5, HNRNPA1P3, GCNA, ARSF, PSMD6, NRAS, RBM48, ANKRD16, TRIM37, ATP6V0E1P1, ZNF211, AC004692.5, RPL18AP14, NPM1P6, USP32, SUV39H2,
NPM1P9, SERPINB10, DGKE, SIRT1, RP11-85G20.1, SDHAF4, TRIQK, NPM1P52, PCDHA13, RP13-16H11.9, ZNF594, PABPC1P6, TLK2, RP1-303A1.1, ZNF625-ZNF20, TRBV14, INPP5B, NPM1P34, CTSLP2, RP11-486A14.1, DSCAM, AC136289.1, OR10AE1P, MTND5P14, PRMT6,
RP11-624J6.2, OR4C48P, RLIMP1, SNX29P1, HSPD1P6, RNF103, NPM1P24, THOC7, NCOA3, RP11-81M19.1, SPTSSB, RP11-778D9.4, HMGCLL1, ZNF277, MREG, ZNF701, IQCB1, CALM1P1, ALG1L1P, MYNN, TRGV10, YWHAZP4, RP11-321E2.9, ZNF572, RP11-621K7.1,
SMTNL2, ZNF14, LRRC43, AK7, PLPPR5, EXD1, TRMO, NOL11, TIGD6, METTL2A, RBM14-RBM4, ZNF530, USP9YP21, ZNF627, B3GALNT1, RPL8P2, RP11-382A20.3, NOP9, CFL1P1, IREB2, TRIM33, ELOBP2, SKIC8, HIPK1, RP3-347M6.2,
RGS17, SAMD15, RPS6P25, DCLRE1B, LOC401913, NRCAM, PPP1R3D, EEIG2, DDX43, RP11-244H3.4, DOCK8-AS1, PFDN4, DPY19L4, CTD-2285G11.1, RP11-146B14.1, RP11-204C16.4, SYTL5, RGN, SERF1A, LCA5L, NECAB1, RP11-574K11.31, METTL6, NFX1, RP11-382N13.3,
SIKE1, CNTNAP5, ISOC1, BCAS3, SPPL2A, BRIP1, CIPC, DHX40, MTCO1P1, CSDE1, ZNF101P2, ACTG1P17, PCDHGA2, GMFG, RP11-182N22.7, MISFA, H3-3B, TATDN1, ZNF782, GOLGA5P1, FTSJ3, PRDM12, TRBV18, RAB39B, RABGAP1,
PARP12, PRDM14, FAM217B, CTD-2161E19.1, EMC9, STYX, NMD3, CLTC, SRPK2, CYP2F2P, C2orf15, IL4I1, RP1-232L24.4, NPM1P22, DDX6, CCDC170, RP11-849H4.2, CTD-2122P11.1, RP11-313M3.1, SULT2B1, SGCG, ZNF616, ZFP3, SKA2, PRR19
